# Macrophage, Bronchoalveolar system

Organism: Homo sapiens
Source: CellMarker 2.0
Tissue: Bronchoalveolar system
Condition: normal

Marker genes (4):
- LYZ (lysozyme): experiment (PMID 32983174)
- FCN1 (ficolin 1): experiment (PMID 33602861)
- CD68 (CD68 molecule): experiment (PMID 32983174)
- FABP4 (fatty acid binding protein 4): experiment (PMID 33602861)

Cell Ontology: CL:0000235
Papers: Single-cell RNA sequencing identifies macrophage transcriptional heterogeneities in granulomatous diseases. The European respiratory journal 2021 (PMID 33602861) | Re-analysis of Single Cell Transcriptome Reveals That the NR3C1-CXCL8-Neutrophil Axis Determines the Severity of COVID-19. Frontiers in immunology 2020 (PMID 32983174)
